Organism: Homo sapiens
Source: Harmonizome dataset GO Molecular Function Annotations
Set type: molecular function
Association: gene-molecular function associations from curated gene annotations
Measurement: association by literature curation

Genes (43):
- CNOT1 (CCR4-NOT transcription complex subunit 1)
- ISG20 (interferon stimulated exonuclease gene 20)
- MGME1 (mitochondrial genome maintenance exonuclease 1)
- DIS3L (DIS3 like exosome 3'-5' exoribonuclease)
- TREX2 (three prime repair exonuclease 2)
- TREX1 (three prime repair exonuclease 1)
- EXO1 (exonuclease 1)
- ERI1 (exoribonuclease 1)
- EXO5 (exonuclease 5)
- DCP2 (decapping mRNA 2)
- CNOT7 (CCR4-NOT transcription complex subunit 7)
- CNOT8 (CCR4-NOT transcription complex subunit 8)
- RAD1 (RAD1 checkpoint DNA exonuclease)
- CNOT2 (CCR4-NOT transcription complex subunit 2)
- DIS3L2 (DIS3 like 3'-5' exoribonuclease 2)
- PARN (poly(A)-specific ribonuclease)
- APEX2 (apurinic/apyrimidinic endodeoxyribonuclease 2)
- EXOSC7 (exosome component 7)
- RAD9A (RAD9 checkpoint clamp component A)
- CNOT6L (CCR4-NOT transcription complex subunit 6 like)
- USB1 (U6 snRNA biogenesis phosphodiesterase 1)
- EXOSC5 (exosome component 5)
- ERI3 (ERI1 exoribonuclease family member 3)
- EXOSC3 (exosome component 3)
- CNOT6 (CCR4-NOT transcription complex subunit 6)
- DIS3 (DIS3 exosome endoribonuclease and 3'-5' exoribonuclease)
- ERI2 (ERI1 exoribonuclease family member 2)
- EXOSC4 (exosome component 4)
- PNPT1 (polyribonucleotide nucleotidyltransferase 1)
- EXOSC9 (exosome component 9)
- EXOSC2 (exosome component 2)
- NOCT (nocturnin)
- FEN1 (flap structure-specific endonuclease 1)
- PAN3 (poly(A) specific ribonuclease subunit PAN3)
- DCLRE1A (DNA cross-link repair 1A)
- APEX1 (apurinic/apyrimidinic endodeoxyribonuclease 1)
- XRN2 (5'-3' exoribonuclease 2)
- POLD1 (DNA polymerase delta 1, catalytic subunit)
- MEIOB (meiosis specific with OB-fold)
- APTX (aprataxin)
- PDE12 (phosphodiesterase 12)
- PAN2 (poly(A) specific ribonuclease subunit PAN2)
- REXO2 (RNA exonuclease 2)

Gene set: exonuclease activity, active with either ribo- or deoxyribonucleic acids and producing 5'-phosphomonoesters
Catalysis of the hydrolysis of ester linkages within nucleic acids by removing nucleotide residues from the 3' or 5' end to yield 5' phosphomonoesters. (Gene Ontology, GO_0016796)
Link: http://amigo.geneontology.org/amigo/term/GO:0016796
